CHP1
Homo sapiens, Harmonizome dataset Pathway Commons Protein-Protein Interactions

calcineurin-like EF-hand protein 1. This gene encodes a phosphoprotein that binds to the Na+/H+ exchanger NHE1. This protein serves as an essential cofactor which supports the physiological activity of NHE family members and may play a role in the mitogenic regulation of NHE1. The protein shares similarity with calcineurin B and calmodulin and it is also known to be an endogenous inhibitor of calcineurin activity. [provided by RefSeq, Jul 2008] (NCBI Entrez Gene Database, 11261)

Link: http://www.ncbi.nlm.nih.gov/gene/11261
Set type: interacting protein
Association: protein-protein associations from low-throughput or high-throughput protein-protein interaction data
Measurement: association by data aggregation

Genes (978):
ABHD12, ABI1, ABR, ACAP2, ACOT11, ACOT8, ACSF2, ACTB, ACTN4, ADAM10, ADRM1, AFG3L2, AGK, AHNAK, AIDA, AIFM1, AKT1S1, ALG1, ALYREF, ANAPC7, ANKFY1, ANKRD11, ANXA1, ANXA11, ANXA2,
ANXA3, ANXA4, ANXA5, ANXA6, ANXA7, ANXA9, AP1G1, AP1M2, AP1S1, AP2A1, AP2A2, AP2B1, AP2M1, AP3B1, AP3D1, AP3M1, AP3S1, APPL2, ARAF, ARAP1, ARAP3, ARCN1, ARF1, ARF4, ARF6,
ARFGEF1, ARFGEF2, ARFRP1, ARHGAP1, ARHGAP17, ARHGAP18, ARHGAP35, ARHGAP8, ARHGEF1, ARHGEF10L, ARHGEF2, ARHGEF26, ARL1, ARL15, ARL2, ARL5A, ARL6IP1, ARL8A, ARL8B, ASAH1, ASPH, ASPSCR1, ATAD3A, ATAD3B, ATG3,
ATG5, ATG7, ATM, ATP1A1, ATP1B3, ATP2A2, ATP5F1A, ATP5F1B, ATP5F1C, ATP5F1D, ATP5MF, ATP5MG, ATP5MK, ATP5PB, ATP5PD, ATP5PF, ATP5PO, ATP6V0C, ATP6V0D1, ATP6V1A, ATP6V1B2, ATP6V1C1, ATP6V1C2, ATP6V1D, ATP6V1E1,
ATP6V1G1, ATP6V1H, ATR, ATXN10, ATXN2L, AUP1, AURKB, BAG2, BAIAP2, BAX, BAZ1A, BAZ1B, BCAP29, BCAP31, BCCIP, BET1, BIN1, BLOC1S1, BLOC1S2, BLOC1S4, BLOC1S5, BLOC1S6, BNIP1, BRF2, BSG,
BZW1, C1QBP, C3, CAB39, CACYBP, CADPS2, CALM1, CALR, CANX, CASK, CCDC124, CCDC47, CCDC50, CCDC85C, CCND1, CCT2, CCT5, CCT7, CDC23, CDC42, CDC42BPB, CDC42BPG, CDC42SE2, CDC5L, CDIPT,
CDK1, CDK11A, CDK4, CDK5, CENPV, CEP57, CEPT1, CERS2, CFL1, CHCHD3, CHCHD6, CHD3, CHD4, CHEK1, CHMP1A, CHMP1B, CHMP2A, CHMP5, CHMP6, CIB1, CISD2, CKAP5, CLASP2, CLCN7, CLN5,
CLPB, CLPP, CLPX, CLTA, CLTC, CNN2, CNPY3, COG3, COG4, COG5, COMMD3, COPB1, COPB2, COPE, COPG1, COPZ1, COX17, COX4I1, COX5A, COX6C, COXFA4, CPLX1, CPNE1, CPNE3, CPT2,
CSE1L, CSNK1A1, CSNK1D, CSNK2A2, CTNNB1, CTNND1, CTSA, CUL1, CUX1, CYB5B, CYB5R1, CYB5R3, DAD1, DCTN2, DCTN3, DGKK, DGKQ, DHCR7, DHRS7, DHRS7B, DIAPH1, DIDO1, DNAJA1, DNAJA2, DNAJA4,
DNAJC11, DNAJC7, DNM1L, DNM2, DNMBP, DOCK1, DOCK5, DOCK6, DOP1B, DPM1, DST, DTNBP1, DUSP3, DYNC1H1, DYNC1I2, DYNC1LI1, DYNC1LI2, DYNLL1, DYNLRB1, ECPAS, ECSIT, EDC4, EEF1B2, EEF1G, EEF2,
EGFR, EHD1, EHD4, EIF2B1, EIF2B2, EIF2B3, EIF2B4, EIF2B5, EIF2D, EIF2S1, EIF4A1, ELAVL1, ELMO3, ELOB, ELOC, EMD, EPB41L2, EPB41L5, EPHA2, EPHB2, EPHX1, EPRS1, EPS8, EPS8L2, EPS8L3,
ERBB3, ERBIN, ERGIC1, ERGIC2, ERGIC3, ERLIN1, ERLIN2, ESYT2, EXOC1, EXOC2, EXOC3, EXOC4, EXOC5, EXOC6, EXOC7, EXOC8, EXPH5, FAM162A, FAM186B, FANCD2, FANCI, FBXW11, FERMT1, FGD3, FGD4,
FIG4, FKBP8, FLII, FLNB, FLOT1, FNBP1L, FRMPD3, GAA, GADD45GIP1, GALC, GAPDH, GAPVD1, GBA1, GBF1, GCN1, GDI2, GID8, GIGYF1, GIGYF2, GIMAP5, GLYR1, GM2A, GNA11, GNAI1, GNAI2,
GNAI3, GNAQ, GNAS, GNB1, GNB3, GOLGA7, GOLIM4, GOLPH3, GOLPH3L, GOLT1B, GOPC, GOSR1, GOSR2, GPRC5A, GRB2, GRIPAP1, GRTP1, GSK3B, GTF3C3, GTF3C5, GTPBP1, HACD3, HADHA, HADHB, HAUS1,
HAUS3, HAX1, HCFC1, HGS, HIP1, HIP1R, HLA-B, HLA-C, HM13, HNF4A, HNRNPD, HNRNPDL, HNRNPK, HNRNPM, HOOK1, HOOK2, HSD17B12, HSP90AA1, HSP90AB1, HSPA1B, HSPA6, HSPBP1, HTT, IARS1, ICAM2,
ILK, ILKAP, IMMT, IMPDH2, IPCEF1, IPO9, IQGAP1, IQGAP2, IQGAP3, IRAK1, IRF9, IRS4, IST1, ITPK1, JAK1, KHDRBS1, KIF11, KIF1A, KIF1B, KIF20B, KIF2A, KIF4A, KIF5B, KIFC1, KLC1,
KLC2, KLC4, KNTC1, KPNA2, KPNB1, KRTCAP2, LAMP1, LAMP2, LAMTOR3, LANCL1, LEMD3, LETM1, LGMN, LGR5, LIN7C, LMAN1, LMAN2, LMO7, LRBA, LRCH4, LRP10, LRPPRC, LSG1, LYN, LYPLAL1,
M6PR, MAD2L1, MAIP1, MAP1S, MAP2K2, MAP2K3, MAP2K4, MAPK1, MAPK13, MAPK14, MAPK3, MAPK7, MAPK8, MAPK8IP3, MAPKAPK2, MAPKAPK3, MAPRE1, MARK2, MARS1, MCM2, MLF2, MLLT11, MMS19, MOB1B, MON2,
MOSPD2, MSN, MTA2, MTOR, MVB12A, MVP, MYH9, MYO6, MYO7B, MYOF, NAAA, NAGLU, NAP1L1, NAPA, NAPG, NCAPD3, NCAPG, NCSTN, NDUFA13, NDUFA5, NDUFA8, NDUFAF3, NDUFAF4, NDUFS3, NDUFS7,
NEDD1, NEK6, NEK9, NEU1, NF1, NF2, NIBAN2, NIPSNAP1, NKIRAS2, NOMO3, NRAS, NRBP1, NSF, NSMCE3, NUCLEOLIN, NUDC, NUP205, NUP50, OSBP, OSBPL10, OSBPL11, OSBPL3, OSBPL8, OXSR1, PABPC1,
PACSIN2, PARP1, PCBP1, PCBP2, PCNA, PCTP, PCYOX1, PDCD4, PDCD6, PDCD6IP, PDS5A, PDS5B, PDZD8, PGAM5, PGRMC1, PGRMC2, PHB1, PHB2, PHGDH, PHLDA2, PHLDA3, PICK1, PIK3C2B, PIK3R1, PIK3R4,
PIN1, PIP4P1, PITPNA, PITPNB, PITPNM1, PKN2, PLA2G4A, PLA2G4B, PLEC, PLEK2, PLEKHA1, PLEKHA2, PLEKHA5, PLEKHA7, PLEKHF2, PLEKHG3, PLEKHH1, PLIN3, PLS1, PMF1, PNKD, POLDIP2, POLR2H, PPM1A, PPM1B,
PPP1CA, PPP1CB, PPP1R7, PPP1R9B, PPP2CA, PPP2CB, PPP2R1A, PPP2R1B, PPP2R2A, PPP2R5C, PPP4R3A, PPP5C, PPP6C, PPT1, PRAF2, PRKAA1, PRKAB1, PRKAG1, PRKAR2A, PRKCD, PRKDC, PRSS23, PSAP, PSEN1, PSMD2,
PSMD6, PTGES3, PTK2, PTK2B, PTP4A1, PTP4A3, PTPN1, PTPN6, PTPN9, PTRH2, RAB10, RAB11A, RAB11B, RAB13, RAB14, RAB17, RAB18, RAB19, RAB1A, RAB1B, RAB20, RAB21, RAB23, RAB25, RAB2A,
RAB33B, RAB35, RAB3GAP1, RAB3GAP2, RAB43, RAB5A, RAB5B, RAB5C, RAB6A, RAB7A, RAB8A, RAB9A, RABAC1, RABEP1, RABL2A, RABL3, RABL6, RAC1, RACGAP1, RACK1, RAD23A, RALA, RALB, RAN, RANBP1,
RANBP17, RANBP9, RANGAP1, RAP1A, RAP1GDS1, RAP2B, RAPGEF4, RASL11A, RB1, RBBP4, RBX1, RCN2, REPS1, RFT1, RHEB, RHOA, RHOF, RHOG, RHOT1, RHOT2, RIC8A, RIF1, RIMS1, RIN1, RINT1,
RMND1, RNF213, ROCK1, RPL12, RPL13, RPL15, RPL17, RPL18, RPL19, RPL21, RPL22, RPL23, RPL23A, RPL26, RPL27, RPL29, RPL3, RPL35, RPL36, RPL4, RPL5, RPL6, RPL7, RPL8, RPLP1,
RPLP2, RPN1, RPN2, RPS14, RPS27, RPS28, RPS3A, RPS4X, RPS6, RPS6KA1, RPS6KA3, RPS6KA4, RPS6KA5, RPSA, RRAS, RRAS2, RSF1, RSU1, RTN3, RTN4, RUFY1, RUVBL1, RUVBL2, SACM1L, SAR1A,
SCAMP1, SCAMP2, SCAMP3, SCAMP4, SCARB2, SCFD1, SCFD2, SCO2, SCP2, SCYL1, SDF4, SDHA, SEC22B, SEC23A, SEC31A, SEC61A1, SEC61B, SEC61G, SEL1L, SELENBP1, SEPTIN10, SEPTIN11, SEPTIN14, SEPTIN2, SEPTIN7,
SEPTIN8, SEPTIN9, SERBP1, SFT2D2, SFT2D3, SFXN1, SGK3, SH2D3A, SH3BP1, SH3GL2, SH3GLB1, SH3GLB2, SHB, SHD, SIGMAR1, SKP1, SLC16A1, SLC1A5, SLC25A1, SLC25A10, SLC25A11, SLC25A12, SLC25A13, SLC25A18, SLC25A3,
SLC25A33, SLC25A4, SLC25A5, SLC25A6, SLC30A9, SLC37A4, SLC3A2, SLC9A1, SLC9A2, SLC9A3, SLC9A4, SLC9A5, SLIRP, SMAD2, SMAD4, SMC1A, SMC2, SMC3, SMC4, SNAP23, SNAP29, SNAPIN, SNF8, SNPH, SNRPF,
SNTB2, SNX1, SNX12, SNX13, SNX14, SNX15, SNX17, SNX2, SNX27, SNX3, SNX4, SNX5, SNX6, SNX7, SNX8, SNX9, SPC25, SPECC1L, SPTBN1, SPTLC1, SRPRB, SRSF2, SSR1, SSR3, SSR4,
ST13, STAG1, STAM, STAMBPL1, STARD10, STARD5, STARD7, STAT1, STAT2, STAT3, STAT5A, STAT5B, STAT6, STEAP3, STIP1, STK17B, STK38, STK39, STOML2, STUB1, STX12, STX16, STX17, STX18, STX3,
STX4, STX5, STX7, STXBP2, STXBP3, SV2A, SWAP70, SYK, SYNE2, SYNGR1, SYNJ2BP, TAGLN2, TAOK1, TAOK3, TAP1, TAP2, TARS2, TBC1D1, TBC1D10B, TBC1D15, TBC1D17, TBC1D4, TBC1D9B, TEC, TECR,
TELO2, TFRC, TGFBRAP1, TIMM10, TIMM23, TIMM50, TJP1, TJP2, TLN1, TLN2, TM9SF1, TM9SF2, TMED1, TMED10, TMED2, TMEM109, TMEM205, TMEM33, TMX1, TNFAIP8, TNK1, TNPO2, TNPO3, TNS2, TOM1,
TOMM22, TOMM70, TP53BP2, TPX2, TRAPPC3, TRAPPC4, TRAPPC5, TRIM24, TRIM28, TRRAP, TSC1, TSG101, TTC1, TTC19, TTI1, TUBB, TUBB2A, TUBB3, TUBB4A, TUBB4B, TUBB6, TUBGCP2, TXLNA, TXLNG, TXN,
UBC, UBE2C, UCHL3, UFL1, UHRF1, ULK3, UNC93B1, UQCRC1, UQCRC2, URGCP, USE1, USH1C, USO1, USP7, USP8, USP9X, VAC14, VAMP3, VAMP7, VAMP8, VAPA, VAPB, VASP, VAT1, VAV2,
VDAC1, VDAC2, VIM, VIPAS39, VPS11, VPS16, VPS18, VPS25, VPS26A, VPS28, VPS29, VPS33A, VPS33B, VPS35, VPS36, VPS37B, VPS39, VPS45, VPS4A, VPS4B, VPS51, VPS52, VRK1, VTA1, VTI1A,
WASF2, WASH2P, WASHC2A, WASHC4, WASHC5, WASL, WDFY1, WDFY3, WLS, XPO1, XPO4, XPO5, XPO7, XPOT, XRCC5, YBX1, YIF1A, YKT6, YWHAB, YWHAE, YWHAZ, ZFPL1, ZFYVE1, ZMPSTE24, ZNG1F,
ZW10, ZWILCH, ZWINT
